Structure: melanoblast
Species: Danio rerio
Database: Alliance of Genome Resources curated wild-type expression
Description: A cell that originates from the neural crest and differentiates into a pigment cell.
Identifier: ZFA:0009249
Synonyms: melanoblasts
Parent terms: is a anatomical entity; is a cell
Aspect: zebrafish anatomy

Genes expressed here (15):
- tyrp1b (tyrosinase-related protein 1b): (Segmentation:20-25 somites, RNA in situ) PMID:17083488; (Pharyngula:Prim-5, RNA in situ) PMID:35816398; 2 more
- qdpra (quinoid dihydropteridine reductase a): (Pharyngula:Prim-5, RNA in situ) PMID:30995231
- trpm1b (transient receptor potential cation channel, subfamily M, member 1b): (Larval:Day 5, RNA in situ) PMID:23908157; (Larval:Protruding-mouth, RNA in situ) PMID:23908157; 1 more
- dct (dopachrome tautomerase): (Pharyngula:Prim-15, RNA in situ) PMID:32998995; (Pharyngula:Prim-15, RNA in situ) PMID:18068699; 24 more
- galcb (galactosylceramidase b): (Pharyngula:Prim-5, RNA in situ) PMID:32998995
- rab38a (RAB38a, member RAS oncogene family): (Pharyngula:Prim-5, RNA in situ) PMID:26818140
- mitfa (melanocyte inducing transcription factor a): (Hatching:Long-pec, RNA in situ) PMID:18068699; (Hatching:Long-pec, RNA in situ) PMID:30286071; 24 more
- kita (KIT proto-oncogene, receptor tyrosine kinase a): (Segmentation:20-25 somites, RNA in situ) PMID:19301400; (Pharyngula:Prim-15, RNA in situ) PMID:18068699; 3 more
- tyr (tyrosinase): (Pharyngula:Prim-5, RNA in situ) PMID:35816398; (Pharyngula:Prim-5, RNA in situ) PMID:16914496; 2 more
- fosab (Fos proto-oncogene, AP-1 transcription factor subunit b): (Pharyngula:Prim-5, RNA in situ) PMID:36077499
- fosaa (Fos proto-oncogene, AP-1 transcription factor subunit a): (Pharyngula:Prim-5, RNA in situ) PMID:36077499
- tfap2e (transcription factor AP-2 epsilon): (Pharyngula:Prim-15, RNA in situ) PMID:20862309; (Pharyngula:Prim-5, RNA in situ) PMID:20862309
- sox10 (SRY-box transcription factor 10): (Pharyngula:Prim-5, RNA in situ) PMID:36430661
- slc45a2 (solute carrier family 45 member 2): (Pharyngula:Prim-5, RNA in situ) PMID:23205854
- tyrp1a (tyrosinase-related protein 1a): (Pharyngula:Prim-5, RNA in situ) PMID:19659755
